Organism: Rattus norvegicus
Source: Alliance of Genome Resources disease annotations
Evidence codes: IEA electronic annotation

Associated genes (10):
- Angpt2 (angiopoietin 2): implicated via orthology, IEA based on ANGPT2 (Hsa)
- Calcrl (calcitonin receptor like receptor): implicated via orthology, IEA based on CALCRL (Hsa)
- Celsr1 (cadherin, EGF LAG seven-pass G-type receptor 1): implicated via orthology, IEA based on CELSR1 (Hsa)
- Erg (ETS transcription factor ERG): implicated via orthology, IEA based on ERG (Hsa)
- Flt4 (Fms related receptor tyrosine kinase 4): implicated via orthology, IEA based on Flt4 (Mmu)
- Mdfic (MyoD family inhibitor domain containing): implicated via orthology, IEA based on MDFIC (Hsa)
- Piezo1 (piezo-type mechanosensitive ion channel component 1): implicated via orthology, IEA based on PIEZO1 (Hsa)
- Thsd1 (thrombospondin type 1 domain containing 1): implicated via orthology, IEA based on THSD1 (Hsa)
- Tie1 (tyrosine kinase with immunoglobulin-like and EGF-like domains 1): implicated via orthology, IEA based on TIE1 (Hsa)
- Vegfc (vascular endothelial growth factor C): implicated via orthology, IEA based on Vegfc (Mmu)

Further genes annotated to more specific terms (2):
Ephb4, Gjc2

Disease: hereditary lymphedema
A lymphedema commonly located in legs, caused_by congenital abnormalities in the lymphatic system.
Identifier: DOID:0050580
Synonyms: congenital familial lymphedema; congenital hereditary lymphedema; congenital hereditary lymphedemas; hereditary lymphedemas; PCL; primary congenital lymphedema
Parent terms: is a lymphedema; is a genetic disease
Child terms with annotated genes: hereditary lymphedema IC (1); hereditary lymphedema ID (1); hereditary lymphedema IA (1); central conducting lymphatic anomaly (2)
